iron-sulfur cluster assembly (GO:0016226)
Mus musculus, miEAA, GO Annotations indirect mature

microRNAs (26):
mmu-miR-804, mmu-miR-703, mmu-miR-759, mmu-miR-3113-5p, mmu-miR-3470b, mmu-miR-421-3p, mmu-miR-3109-3p, mmu-miR-1199-5p, mmu-miR-505-3p, mmu-miR-181a-5p, mmu-miR-1896, mmu-miR-1912-3p, mmu-miR-1195, mmu-miR-3089-5p, mmu-miR-3064-5p, mmu-miR-1898, mmu-miR-3099-3p, mmu-miR-509-5p, mmu-miR-3087-3p, mmu-miR-3064-3p, mmu-miR-139-5p, mmu-miR-3082-5p, mmu-miR-3085-3p, mmu-miR-706, mmu-miR-363-5p,
mmu-miR-665-3p
